Organism: Homo sapiens
Source: Enrichr library Rummagene signatures
Set type: gene sets mined from supplementary tables of open-access papers
Resource: https://rummagene.com/

Labelled down (85):
FOXO6, HLA-DRB5, MYRIP, EEF1AKMT3, STOX2, FBXO27, GTPBP2, HLA-DRB4, ITLN2, MICB, KTI12, CD83, ZBTB49, HLF, COL9A3, GALNT18, HENMT1, KIF18B, ABCA2, AOX1, PLXND1, ILDR2, PIM1, C2CD4A, HLA-DRB1,
ARL4D, ZBTB10, RAD54B, CCN2, OR51E1, RHBDL1, DRAM1, ITGB2, ZNF506, NT5DC2, RND1, CD9, COL4A1, PROCA1, MICA, TMEM63B, TIGD3, SLC25A30, YBX2, RGS14, ZNF735, CRTC2, QPCT, FAM241B, TIMP3,
RAB38, PTP4A3, PITX1, SV2A, ITLN1, DEPP1, NTRK2, WFDC2, ZNF679, AQP3, NID2, PIGZ, ZNF722, HLA-DRB3, ABCA3, PPIL6, PARD6G, ZNF880, TSPAN33, RNFT2, THOC3, P3H3, PDGFB, ZNF486, QPCTL,
INPP5E, SLC28A2, CLGN, NKD1, RAD51C, PDCL, DDX43, CCN1, TFB2M, TCF7L1

Set: PMC8455365-mmc2.xlsx-Comparison-85 Elements Included Exclusively In B1 DOWN
Study: PMC8455365
